transient cell fusion during mating followed by meiotic cell cycle entry and sporulation
Schizosaccharomyces pombe, PomBase single-locus phenotype annotations

A cellular process phenotype in which mating cells undergo transient cell fusion (cytogamy), and then one or both cells undergo haploid meiosis and sporulation. In transient cytogamy, cells fuse for a much shorter time than normal during mating, separate with incomplete exchange of cytosol contents, and the conjugation pore then reseals.

Identifier: FYPO:0006672
Synonyms: transient cell fusion during mating followed by meiotic cell cycle entry and sporulation in haploid; transient cytogamy followed by meiotic cell cycle entry and sporulation in haploid
Parent terms: is a abnormal mating; is a abnormal meiotic cell cycle; is a abolished nuclear fusion during mating

Genes whose perturbation gives this phenotype (2):
- fus1 (formin Fus1): fus1delta (deletion, microscopy) PMID:30089908
- shk2 (PAK-like kinase Shk2): shk2delta (deletion, microscopy) PMID:30089908
